bronchial hyperreactivity
Homo sapiens, Harmonizome dataset GAD Gene-Disease Associations

A chronic respiratory disease manifested as difficulty breathing due to the narrowing of bronchial passageways.. Tendency of the smooth muscle of the tracheobronchial tree to contract more intensely in response to a given stimulus than it does in the response seen in normal individuals. This condition is present in virtually all symptomatic patients with asthma. The most prominent manifestation of this smooth muscle contraction is a decrease in airway caliber that can be readily measured in the pulmonary function laboratory.|A form of bronchial disorder with three distinct components: airway hyper-responsiveness (RESPIRATORY HYPERSENSITIVITY), airway INFLAMMATION, and intermittent AIRWAY OBSTRUCTION. It is characterized by spasmodic contraction of airway smooth muscle, WHEEZING, and dyspnea (DYSPNEA, PAROXYSMAL).|A bronchial disease that is characterized by chronic inflammation and narrowing of the airways, which is caused by a combination of environmental and genetic factors resulting in recurring periods of wheezing (a whistling sound while breathing), chest tightness, shortness of breath, mucus production and coughing. The symptoms appear due to a variety of triggers such as allergens, irritants, respiratory infections, weather changes, excercise, stress, reflux disease, medications, foods and emotional anxiety. (Experimental Factor Ontology, EFO_0000270)

Set type: disease
Association: gene-disease associations curated from genetic association studies
Measurement: genetic association by data aggregation from genome-wide association and other genetic association studies

Genes (2):
ADRB2, TNF
